hereditary spastic paraplegia 56
Xenopus laevis, Alliance of Genome Resources disease annotations

A hereditary spastic paraplegia that has material basis in mutation in the CYP2U1 gene on chromosome 4q25.

Identifier: DOID:0110808
Synonyms: autosomal recessive spastic paraplegia 56; autosomal recessive spastic paraplegia-56 with or without pseudoxanthoma elasticum; autosomal recessive spastic paraplegia type 56; CYP2U1-RELATED CONDITION; SPG56
Parent terms: is a autosomal recessive disease; is a hereditary spastic paraplegia
Evidence codes: IEA electronic annotation

Associated genes (1):
- cyp2u1.L (cytochrome P450 family 2 subfamily U member 1 L homeolog): implicated via orthology, IEA based on CYP2U1 (Hsa)
